Organism: Homo sapiens
Source: Harmonizome dataset Rummagene Transcription Factor Associations 2026
Set type: transcription factor
Association: gene-transcription factor associations from automated text-mining of biomedical literature
Measurement: association by text-mining

Genes (31):
FUT8 INHBB KLF4 FKBP1B GDF5 KLF12 KIT HMGB1 GFRA3 KLB IMPDH2 JAG1 FOXP1 IFNB1 HNF4G IMPA1 HNF4A FOSL1 GAS1 FLOT2 EPHA5 KCNH1 IL6R KDM4A GALNT7
KCNH2 IGF2BP3 FOS GRM7 HDAC1 ERBB2

Gene set: PMC11648501-evcna-2-3-202-SupplementaryMaterials.pdf-25-E2F3_E2F3
Study: PMC11648501
